Organism: Homo sapiens
Source: Harmonizome dataset Tabula Sapiens Gene-Cell Associations
Set type: cell type
Association: gene-cell type associations by differential expression of gene across cell types
Measurement: gene expression by RNA-seq

Genes (100):
- FGFBP2 (fibroblast growth factor binding protein 2)
- NKG7 (natural killer cell granule protein 7)
- GZMH (granzyme H)
- GNLY (granulysin)
- KLRF1 (killer cell lectin like receptor F1)
- KLRD1 (killer cell lectin like receptor D1)
- TTN (titin)
- PRPS2 (phosphoribosyl pyrophosphate synthetase 2)
- ENO3 (enolase 3)
- GZMB (granzyme B)
- KLRG1 (killer cell lectin like receptor G1)
- CX3CR1 (C-X3-C motif chemokine receptor 1)
- TPM1 (tropomyosin 1)
- HBA2 (hemoglobin subunit alpha 2)
- CLIC3 (CLIC family member 3)
- CACNA2D2 (calcium voltage-gated channel auxiliary subunit alpha2delta 2)
- KHK (ketohexokinase)
- CUBN (cubilin)
- SLC8A1 (solute carrier family 8 member A1)
- CSTB (cystatin B)
- RAB11FIP3 (RAB11 family interacting protein 3)
- NMUR1 (neuromedin U receptor 1)
- TXNDC5 (thioredoxin domain containing 5)
- SLC25A4 (solute carrier family 25 member 4)
- CNFN (cornifelin)
- LPCAT1 (lysophosphatidylcholine acyltransferase 1)
- LAPTM4B (lysosomal protein transmembrane 4 beta)
- CRYZ (crystallin zeta)
- ACP5 (acid phosphatase 5, tartrate resistant)
- OBSCN (obscurin, cytoskeletal calmodulin and titin-interacting RhoGEF)
- MLLT11 (MLLT11 transcription factor 7 cofactor)
- GSTM3 (glutathione S-transferase mu 3)
- PFKP (phosphofructokinase, platelet)
- AKR1B1 (aldo-keto reductase family 1 member B)
- EMC10 (ER membrane protein complex subunit 10)
- HOPX (HOP homeobox)
- CSTA (cystatin A)
- CTSW (cathepsin W)
- LRRK2 (leucine rich repeat kinase 2)
- S100P (S100 calcium binding protein P)
- CRYL1 (crystallin lambda 1)
- TTC16 (tetratricopeptide repeat domain 16)
- SLC16A4 (solute carrier family 16 member 4)
- GCHFR (GTP cyclohydrolase I feedback regulator)
- ISYNA1 (inositol-3-phosphate synthase 1)
- PPP1R12B (protein phosphatase 1 regulatory subunit 12B)
- FADS2 (fatty acid desaturase 2)
- FDX1 (ferredoxin 1)
- TFR2 (transferrin receptor 2)
- ATP6V1G2 (ATPase H+ transporting V1 subunit G2)
- SLC4A4 (solute carrier family 4 member 4)
- SPON2 (spondin 2)
- SERPINE2 (serpin family E member 2)
- AK5 (adenylate kinase 5)
- MDH1 (malate dehydrogenase 1)
- DUOX1 (dual oxidase 1)
- TSPAN2 (tetraspanin 2)
- SC5D (sterol-C5-desaturase)
- FCN1 (ficolin 1)
- RAMP1 (receptor activity modifying protein 1)
- NCAM1 (neural cell adhesion molecule 1)
- KCNQ5 (potassium voltage-gated channel subfamily Q member 5)
- CCDC28B (coiled-coil domain containing 28B)
- NAT14 (N-acetyltransferase 14 (putative))
- PDLIM5 (PDZ and LIM domain 5)
- TREM1 (triggering receptor expressed on myeloid cells 1)
- HILPDA (hypoxia inducible lipid droplet associated)
- BDH2 (3-hydroxybutyrate dehydrogenase 2)
- SHMT1 (serine hydroxymethyltransferase 1)
- TTC38 (tetratricopeptide repeat domain 38)
- QPRT (quinolinate phosphoribosyltransferase)
- SPINK2 (serine peptidase inhibitor Kazal type 2)
- TESC (tescalcin)
- KCNJ15 (potassium inwardly rectifying channel subfamily J member 15)
- FTL (ferritin light chain)
- USP28 (ubiquitin specific peptidase 28)
- ACTA2 (actin alpha 2, smooth muscle)
- S100A9 (S100 calcium binding protein A9)
- SLCO4C1 (solute carrier organic anion transporter family member 4C1)
- MYL9 (myosin light chain 9)
- CERKL (CERK like autophagy regulator)
- FSD1 (fibronectin type III and SPRY domain containing 1)
- SUCLG1 (succinate-CoA ligase GDP/ADP-forming subunit alpha)
- SEC61A2 (SEC61 translocon subunit alpha 2)
- TRIM24 (tripartite motif containing 24)
- LACTB2 (lactamase beta 2)
- AGFG2 (ArfGAP with FG repeats 2)
- ZMYND10 (zinc finger MYND-type containing 10)
- IFI6 (interferon alpha inducible protein 6)
- SIPA1L2 (signal induced proliferation associated 1 like 2)
- MLF1 (myeloid leukemia factor 1)
- TPMT (thiopurine S-methyltransferase)
- SVIL (supervillin)
- QDPR (quinoid dihydropteridine reductase)
- XRCC4 (X-ray repair cross complementing 4)
- S100A8 (S100 calcium binding protein A8)
- BNIP3 (BCL2 interacting protein 3)
- SERPINA1 (serpin family A member 1)
- TMEM163 (transmembrane protein 163)
- ELP5 (elongator acetyltransferase complex subunit 5)

Gene list: Blood-type i nk t cell
type i nk t cell from blood associated with CL_0000921 (Tabula Sapiens)
